# MP:0004252 abnormal direction of heart looping

Organism: Mus musculus
Source: Enrichr library MGI Mammalian Phenotype 2017
Set type: genes associated with a phenotype

Genes (30):
Acvr2b, C2cd3, Cep120, Cfc1, Cited2, Dand5, Dll1, Dync2h1, Dync2li1, Ift122, Ift172, Ift38, Ift46, Ift57, Invs, Kif3a, Kif3b, Mbd4, Mks1, Mgat1, Nodal, Pcsk6, Rfx3, Rttn, Sufu,
Tbx6, Tmed2, Ttbk2, Wdr35, Zic3
